# mannosyl-oligosaccharide 1,2-alpha-mannosidase activity

Organism: Aspergillus nidulans FGSC A4
Source: Gene Ontology annotations
Aspect: molecular function
Evidence codes: IBA biological aspect of ancestor; IEA electronic annotation; ISS sequence or structural similarity

Catalysis of the hydrolysis of the terminal (1->2)-linked alpha-D-mannose residues in an oligo-mannose oligosaccharide.

Genes annotated directly (2):
- ANIA_11163 (uncharacterized protein): enables, IEA
- mns1B: enables, IBA; IEA; ISS

Genes annotated directly: enables, IBA; IEA (5):
ANIA_00551, ANIA_02045, ANIA_03566, ANIA_03733, ANIA_05748

Identifier: GO:0004571
Parent terms: is a mannosyl-oligosaccharide mannosidase activity
